Organism: Homo sapiens
Source: DisGeNET, all sources
Class: Sign or Symptom

Score 0.1 to 0.3 (8):
BMPR1A ENG FANCA FANCC FANCD2 FANCE SMAD4 TET2

Disease: Anemic pallor
UMLS: C4025811
